Kinase: CHAK1 (transient receptor potential cation channel subfamily M member 7)
Species: Homo sapiens
Database: KEA3, The Kinase Library library
Content: substrates predicted from peptide-array kinase motifs

Predicted substrates (811):
ZNF592, AKAP13, TNRC6C, PPARGC1A, RAB2A, ASPM, ZMYND11, TMPO, SHC1, ROCK2, RSL1D1, GNAT2, ARHGEF26, VRK1, ARHGEF40, ZNF24, NKTR, PKP4, RSRC1, NHSL3, FSCN1, TTN, NUP133, MYL9, FAM111B,
RNF111, HNRNPUL2, MYH9, NOXO1, CCDC88A, CBX4, HEXIM1, SRF, EFR3B, DGKG, FXR2, SLFN11, PIN1, BAIAP2, DDX56, RBM12, SPTAN1, SRC, GNAQ, CALD1, ANXA11, NEU3, GPBP1L1, PDGFRA, CWF19L2,
KLF10, FOXO3, MYCT1, CUL4B, ZNF622, NUCKS1, RGPD3, NOAZFP, DISP1, TRIM29, RAB40C, GEM, MYH13, SELL, MARK1, SHANK3, PHF6, H2AC18, GPRIN3, ATP2B4, ZNF532, GSK3B, ARHGAP4, BCL11B, SPAG9,
NUP107, DLGAP4, CD44, HEXIM2, PEG3, ZFYVE26, PEAK1, TCF25, EPRS1, UNC13D, RPS6KB2, AAK1, FTSJ3, DDX54, DLG5, RBM17, MAGI3, FIP1L1, SIPA1L1, BAIAP2L1, CCDC8, KRAS, RPL19, NR4A2, ASAH1,
TSC22D4, LTB4R, ARL6IP6, TP53, CHD1, PARD6A, ADCY2, FOXK1, KTN1, ITGB2, HOXA9, MCM4, IQGAP1, ITGB5, NR4A3, PTDSS1, GORAB, GTF2F1, ANLN, SRSF6, KIF11, TCEAL1, HDAC7, PIMREG, RPS27L,
RELA, CDK13, SLC6A4, KIAA1143, ADGRB1, UIMC1, PNN, MTUS1, LRFN1, PPM1H, RNPS1, CACNG2, EIF4E, LRRC8A, SUPT16H, LSM6, SETD2, EIF4B, EPB41L3, ADD2, FOXK2, MAP3K1, LBR, DTL, PACSIN2,
SNW1, BRCA1, DOCK7, EVI5L, MIA3, OSBPL10, KLHL25, SCAF1, NR1H4, FRK, GNAI1, TACC1, TRIO, STK10, NOC2L, DDX5, SRSF4, USP10, MARS1, ZNF830, HNRNPD, PAK1, DNAJC2, GAS7, VDR,
PJA2, POLR1G, RGS9, DRD1, RRP1B, FRMD4B, AKAP12, APC, KIAA0930, NUMB, GRK4, STK38, ITGB4, NOX5, TOPBP1, TRPC5, CDR2L, MYO3A, JUP, BRAF, ABL2, MACF1, NFKB2, BLTP2, ZNF326,
PLD2, FGD5, HMGXB4, HPSE, MARVELD3, PLCG2, PRM2, HSPA6, CELSR2, CDYL, KIF22, LMNB2, NIPBL, PPP2R5A, ARF1, PALS2, ESR1, NR1I3, NOTCH4, PHRF1, AHR, HNRNPK, NUFIP2, BAD, PPP1R12C,
ARHGAP30, CCDC85C, CYP2E1, TRA2A, FGD3, SHB, VEPH1, IL2RA, CDK16, PRR12, IRS1, TVP23B, MLPH, AKAP7, MCMBP, ZIC5, PLEKHG2, SF3B2, SCYL3, PDLIM3, PIP5K1B, HTATSF1, PPIL4, KCNJ12, SYNPO,
AURKB, CLCN1, ZC3HAV1, MASTL, CAMSAP1, PPFIA1, NAV3, PTH1R, ANKRD17, FOXO1, PARP4, STK11, KATNIP, RRP15, NUCB1, SETX, DIAPH1, IMMT, DNAJB1, BNIP3, NDRG2, ARF3, HNRNPU, STK39, CASKIN2,
FGG, SLC12A5, FAT1, LIMK2, MAP7D2, NGFR, SRSF9, REV3L, BORA, MOB1A, YTHDC1, PGBD3, ZNF561, SPN, CAMSAP2, SH3PXD2A, ARHGAP21, NUMA1, ZIC2, MICALL1, NSD3, CEP170, EPB41L4A, CHERP, ARHGAP10,
LSR, SLC18B1, TRIOBP, KCNQ5, PNPO, NR2F6, PTGDR2, RCC1, ARHGAP19, FXYD1, PPIA, SYT4, CLASP2, SLC9A1, ELFN1, SPCS2, TJP1, ZNF267, PER1, RHBDF2, NKX3-1, LRCH2, MORC3, BCAR3, MED1,
DUOX1, TRIM56, TRPT1, SNAI2, YAP1, BRD4, CD6, SH3BP4, NOP56, RANBP2, DNAJC5, RASGRP3, PDE12, RNF213, DNAJC6, GRHL1, TNS1, RAI1, PLD1, CDC25A, GATA3, CISD2, SRSF1, PPP6R3, DUT,
SRSF3, SUCO, MCM9, PRPF40A, DOCK8, MTCL2, RGS3, IFI16, DGKZ, HMGB1, KIDINS220, P2RY2, PPIG, LIMCH1, SCN5A, RNMT, ICE2, NFKB1, NRF1, CDCA8, EIF2AK2, INA, EFCAB14, KCNH2, SRSF2,
CLTB, SEC22B, HOOK2, UBE2O, TRA2B, SF3B1, PHF2, RABGEF1, SH2D4A, ARID4B, WIPF2, GAS2L1, ADRA2A, NUP35, ELF1, DOT1L, PEBP1, MKI67, EPB41L2, HNRNPA2B1, ARGLU1, DONSON, PLEKHA5, BATF, RORA,
MARK2, DPYSL2, GIT2, JAK1, SSX2IP, SCYL2, SRRM1, ZNF692, TBC1D14, MELK, NCF4, NUP98, AMPH, ANXA2, AFF4, ZC3H14, ZNF148, FGD6, SPRY2, AHCTF1, SMAP2, TCF3, SLC4A1, ARHGAP11A, RNF40,
H2AC19, TBC1D4, MYH11, MEPCE, SV2A, GRIA1, RSRC2, ARHGAP17, PLEKHA3, ITPR2, ARHGEF5, SOX9, COBLL1, EVL, ESR2, TRMO, FAAP20, KIAA1671, UCKL1, LUZP1, DAPK3, PHLDB2, FN1, PDPK1, NF2,
KIF2C, AEBP2, MTMR14, MITF, EIF2S2, PREX1, SHROOM1, VTN, CRMP1, CDK17, SRSF5, NAT10, SLC25A11, RALA, KDR, COL17A1, CCNH, ORC2, GTF2IRD1, NSD2, ATXN2, ESF1, CASP3, MAP7D3, RASA2,
PLIN5, MIDEAS, DDX3X, GANAB, RAB25, UFD1, ARHGAP35, MIS18BP1, CTTNBP2, NDRG3, LDB1, SSB, EFR3A, RBM12B, PRR15, ZNF318, ATF2, BDP1, MYH6, DEF6, RBM25, PRP4K, RPS4X, HYCC2, MYH1,
NHSL1, H2AC6, VIM, PHIP, LMCD1, SRSF10, GNAI2, ITPKB, MAP7, HRH1, RAPH1, RASA3, RASSF1, USP32, DDX20, RBMX2, PLEKHN1, ADD1, NUP155, NOPCHAP1, CCDC33, TESK1, RND3, ORAI1, RPS7,
SNUPN, IRS2, PAK2, CT83, SRSF7, NHEJ1, CCDC28A, H2AC21, FYRD1, CAMK2D, PLXNA1, TRIP12, PARD3, SYTL2, SPECC1L, NAA38, DGKD, HTT, NIN, DYRK2, FMNL2, FHDC1, DOCK5, THRAP3, THOC5,
PKP1, KPNA6, CKAP2, H2AX, PEAR1, PRRC2A, PRAM1, DTNA, CCNK, RAN, RBM39, MCM2, PIK3R4, RAPGEF2, SLC25A3, ATRX, AKTIP, SF1, DDX24, GRIK1, PTPN6, CENPC, RIPK2, RNF217, NOP2,
BCCIP, GNAT1, STK26, RBL2, BARD1, UBA6, PUM1, TTBK1, DIDO1, PIK3C2A, PLEKHA6, NEDD4, RAB42, NUMBL, SORBS1, C2CD2L, WDR13, PA2G4, KCNJ8, TXLNA, GNAT3, SRSF8, PLEK, LDB3, ZIC1,
GSTO1, ADD3, GMNN, CCND1, TACSTD2, PRKCH, KCNIP3, VRK2, SLC6A3, F2R, NUP93, CLK2, PIP4K2C, CHCHD3, COPA, DPF2, USP14, DNAJC21, EHBP1, RARA, UTP15, TBC1D5, MACC1, EAPP, SCAF11,
TICRR, MYBL2, SPEN, NES, SYBU, IRS4, MYH7, XRCC1, HIPK2, IGFBP1, RNF123, MYH2, TOPORS, MYBBP1A, ZFC3H1, NADK, CLK3, RPRD1B, AGAP3, SVIL, PDCD11, KAT2B, ICE1, ZCCHC17, CHN2,
CYTH2, RICTOR, NDRG1, CHAMP1, OBI1, HAUS8, TLN1, PLK1, LRRFIP2, DSCAM, NELFE, OBSCN, FAM53C, GNA15, RPP30, SRGAP2, PLCH1, SLC45A4, RBBP6, ZNF638, YBX3, KCNK12, NCKAP5, LLGL2, FOXG1,
SYNM, POLDIP3, NLRP3, ZDHHC5, WDR37, GPATCH8, SURF6, SLK, ABHD11, AKAP5, ADRA1A, BCLAF1, ZNF687, EPB41L4B, WASHC2C, MYO5B, TCOF1, CTR9, CCDC6, PALLD, SARNP, RNF10, TP63, STK38L, REPS1,
EEF2K, CLDN18, BTBD7, TGM1, ATP1A1, GNAI3, PDS5B, SUB1, YOD1, HSP90AB1, LMO7, DRD2, NR4A1, RAB2B, ZNF451, RAD9A, AKAP6, PRPF38B, NSD1, RBM19, CDCA5, ZNF598, CDCA2, ATP8B1, EZH1,
UTP20, H1-10, INCENP, NIFK, ETAA1, RPS11, EHD1, DNTTIP2, KDM1A, CIAPIN1, GGA3, NCF1, LARP1, CBFA2T3, TASOR, ABLIM1, NSMCE4A, RASGRP1, VCL, FMNL3, PRM1, CENPK, RPS27, AKAP9, MAP2K7,
DMAP1, HCFC1, GJA1, BIRC6, FHOD1, RASA1, MAFG, ILF3, TPX2, BAZ1B, SEPTIN2, PRDM10, DUS2, TACC2, DENND4C, MTCL1, RASAL3, SLU7, RPP38, LMNA, KIF13A, EP300, NOP58, GPKOW, RRAD,
NCKAP5L, ITGA2B, SMN2, PELI1, FCHO2, TRPM7, VPS13D, AR, WDR11, WASHC2A, CPSF7, EPS8, ARHGEF18, ERCC6L, TNRC6B, LARP7, PPARA, PLCB2, ARHGAP18, SMN1, EDF1, FAM178B, NOS2, CDKN1A, MAP2K3,
SRRM2, S1PR1, LIN28B, PPHLN1, CSDE1, SLX4, LMOD1, PPP2R5E, KIAA1191, AQP9, H2AC20
